positive regulation of antigen receptor-mediated signaling pathway
Homo sapiens, miEAA, miRPathDB GO Biological process mature

microRNAs (1):
- hsa-miR-3690
